# ENPP2

Organism: Homo sapiens
Source: miEAA, miRTarBase mature

microRNAs (12):
- hsa-miR-103a-3p
- hsa-miR-107
- hsa-miR-1184
- hsa-miR-1205
- hsa-miR-17-3p
- hsa-miR-29a-3p
- hsa-miR-29b-3p
- hsa-miR-29c-3p
- hsa-miR-3065-3p
- hsa-miR-3158-5p
- hsa-miR-4762-5p
- hsa-miR-767-5p
